# AKT-mediated inactivation of FOXO1A

Organism: Rattus norvegicus
Source: Reactome, Enrichment Map gene sets
Note: members projected from human orthologs

Genes (4):
Foxo1 Akt2 Akt1 Akt3

Identifier: R-RNO-211163.1
